Transcription factor: NFYA (nuclear transcription factor Y subunit alpha)
Species: Homo sapiens
Database: ChEA3, Enrichr query co-occurrence library
Content: the 300 genes that most often appear with the factor in gene lists submitted for enrichment analysis

Co-occurring genes (298):
NCOA3, EGR1, MYC, JUN, BHLHE40, TRAF3, PXDN, FOS, PDPK1, STAT1, SP1, CDKN1A, EP300, FOSL2, KLF6, VEGFA, CREB1, SOX4, KLF4, ATF3, POLR1G, RUNX1, PKN1, AURKB, CD44,
HOOK2, EFNA2, LRIG1, DDR2, JUNB, ETS1, CCND1, POLR1B, TCF12, FANCA, DUSP12, SP3, MAX, HSPA8, TCF7L2, NR3C1, CITED2, TCF7L1, HHAT, STAT3, SRCAP, DUSP6, BRCA1, HIF1A, BTG2,
TXNIP, SMAD3, MARCKSL1, JARID2, FOXO3, HMGA1, KMT2A, HNRNPU, IRF1, POLR2A, IGF1R, MEF2C, YWHAZ, KLF7, GTF2I, MCL1, E2F3, PRKCSH, NR4A2, BCL6, CHEK2, NFAT5, NFIB, BBX, MXD1,
JUND, SRF, FN1, CLIC4, TPM1, GNPDA1, FLNB, PRNP, ZEB1, FUBP1, DDIT4, MAP3K1, ETS2, MAP4K4, GLS2, RBPJ, LDLR, KLF10, EPRS1, IRS2, YY1, CTDSP2, ITGA6, E2F1, NFYB,
CEBPB, COLEC11, ACTN1, RARA, MRTFA, PIK3R1, HSPA5, FOXP1, ABCA1, NR2F2, TOP1, MSH6, MBNL1, THBS1, EZH2, UBTF, NFIC, MELTF, NCOR2, CREBBP, ZMYND8, CBX5, SMAD2, DPYSL2, SRSF1,
MYH9, TEAD1, DNPEP, PITRM1, FEM1C, HNRNPA2B1, NR5A1, ARID5B, BTG1, MDM2, CDK6, KLF13, RREB1, ADNP, SIN3A, VCAN, SFPQ, BRIP1, MAT2A, MXI1, NFKB1, SMARCA4, SRSF7, ENC1, WNK1,
ZBTB7A, CHD7, BCL2L11, HOOK1, CCND2, PML, BPTF, BRD2, PTEN, DUSP5, NDRG1, IVNS1ABP, SYNCRIP, XBP1P1, HNRNPH1, SMIM29, CTCF, DLEC1, TP53, NR4A1, BCL2, MYB, EGR2, PTP4A1, GATD3,
RBM39, ZFP36L1, RGS2, SMARCC1, MAFF, BCLAF1, DDX17, NFIA, EFNB2, TMPO, EGFR, SPAG9, BAZ1A, VIM, GDNF, PIGU, ZFHX3, DNMT1, MAPK14, ELK4, NFE2L2, AGO2, PRKDC, SERPINB8, HSPH1,
TOP2A, IL6ST, SREBF2, MEF2D, STAG2, HIVEP2, SGK1, MARCKS, TBL1XR1, ARID1A, CBFB, FGFR1, TGIF1, STAT6, SLC2A1, ID2, RB1, SMARCA2, SMC4, ILF3, WSB1, CELSR1, HBEGF, PTBP1, ENAH,
PFKFB3, CEBPD, TFRC, AKAP12, NFIL3, LCOR, ZMIZ1, LPP, ZFP36L2, NF1, LMNB1, AHNAK, GADD45B, REST, SMAD4, CFLAR, JAG1, NIPBL, SIRT1, RELA, IRF2BP2, ESR1, PHLDA1, REL, RHOB,
POLR2D, SMAD7, DST, EHD1, IRS1, CEP170, FUS, HIVEP1, TCERG1, ARNT, INSIG1, FOXM1, MRPS7, GSK3B, CCN2, MACF1, DDOST, CCNG2, IRF7, FAT1, RAD21, ATP2A2, CREM, CTNNB1, SOX9,
PMEPA1, MTHFD2, NFIX, FLNA, HSP90AB1, E2F2, GDF15, FRYL, HNRNPD, ZNF148, KDM5B, SMC2, DPYSL3, DHX9, AKT3, NPPC, MEF2A, DDX3X, DDX21, HMGB1, CKS2, MAPK1, SH3PXD2A
